Organism: Schizosaccharomyces pombe
Source: Gene Ontology annotations
Aspect: cellular component
Evidence codes: IBA biological aspect of ancestor; IDA direct assay; IEA electronic annotation

Genes annotated directly (3):
- rec11 (meiotic cohesin complex STAG protein Rec11): is active in, IDA (existence overlaps meiotic prophase I) PMID:12750522
- cnd3 (condensin complex non-SMC subunit Cnd3): is active in, IBA
- cut14 (condensin complex SMC subunit Smc2): is active in, IBA | located in, IEA

Further genes annotated to more specific terms (109):
- hus1 (checkpoint clamp complex protein Hus1)
- meu13 (TBPIP family protein)
- swi6 (heterochromatin (HP1) family chromodomain protein Swi6)
- csi1 (protein Csi1)
- nse2 (Smc5-6 complex non-SMC SUMO ligase subunit Nse2)
- cnl2 (centromere localized protein Cnl2)
- mal2 (kinetochore protein mal2)
- mis6 (centromere connector protein mis6)
- nse6 (Smc5-6 complex non-SMC subunit Nse6)
- sgo1 (shugoshin Sgo1)
- hht1 (histone H3 h3.1)
- nnf1 (MIS12/MIND complex subunit Nnf1)
- sgo2 (shugoshin Sgo2)
- duo1 (DASH complex subunit Duo1)
- dad5 (DASH complex subunit Dad5)
- sos7 (protein sos7)
- klp5 (kinesin-8 family plus-end directed microtubule motor Klp5)
- dad3 (DASH complex subunit Dad3)
- cut7 (kinesin-5 family plus-end directed microtubule motor, bimC subfamily Cut7)
- clp1 (Cdc14 family protein phosphatase Clp1)
- mad1 (mitotic spindle checkpoint protein Mad1)
- rad1 (checkpoint clamp complex protein Rad1)
- pic1 (INCENP-like protein Pic1)
- klp6 (kinesin-8 family plus-end directed microtubule motor Klp6)
- dmc1 (RecA family recombinase DMC1)
- rec8 (meiotic cohesin complex kleisin subunit Rec8)
- nse5 (Smc5-6 complex non-SMC subunit Nse5)
- cnd1 (condensin complex non-SMC subunit Cnd1)
- rec7 (meiotic recombination protein Rec7)
- mis17 (kinetochore protein Mis17)
- pkl1 (kinesin-14 family minus-end directed microtubule motor Pkl1)
- nsk1 (Clp1-interacting, microtubule plus-end binding Nsk1)
- fta7 (kinetochore protein fta7)
- psm1 (cohesin subunit Psm1)
- mph1 (dual-specificity protein kinase Mph1)
- rec25 (meiotic recombination protein Rec25)
- hop1 (synaptonemal complex-associated protein hop1)
- moa1 (meikin)
- mis16 (histone H4 chaperone, CENP-A recruiting complex CENP-A chaperone Mis16)
- tri1 (CAF1 family ribonuclease)
- peg1 (CLASP family microtubule-associated protein)
- psm3 (cohesin subunit Psm3)
- spc34 (DASH complex subunit Spc34)
- fta1 (kinetochore protein fta1)
- mis12 (MIS12/MIND complex Mis12)
- mug20 (protein mug20)
- nse1 (Smc5-6 complex ubiquitin-protein ligase E3 subunit Nse1)
- smc5 (Smc5-6 complex SMC P-loop ATPase subunit Smc5)
- psc3 (mitotic cohesin complex non-SMC subunit Psc3)
- ndc80 (protein Ndc80)
- smc6 (Smc5-6 complex SMC P-loop ATPase subunit Smc6)
- mis13 (MIS12/MIND complex Mis13/Dsn1)
- rec10 (meiotic recombination protein Rec10)
- bub3 (mitotic spindle checkpoint WD repeat protein Bub3)
- slp1 (ubiquitin ligase Slp1)
- bir1 (survivin Bir1)
- rec27 (meiotic recombination protein Rec27)
- klp2 (kinesin-14 family minus-end directed microtubule motor Klp2)
- spc19 (DASH complex subunit Spc19)
- wip1 (CENP-W family protein Wip1)
- spc7 (outer kinetochore KNL network protein, KNL-1 family member, blinkin, Spc7)
- hht2 (histone H3 h3.2)
- mad2 (mitotic spindle checkpoint protein Mad2)
- cnp3 (centromere protein)
- rad50 (DNA repair protein Rad50)
- plo1 (Polo kinase Plo1)
- nse3 (Smc5-6 complex non-SMC MAGE family subunit Nse3)
- cnp1 (centromere-specific histone H3 CENP-A)
- hht3 (histone H3 h3.3)
- rec24 (meiotic recombination protein Rec24)
- cdc2 (cyclin-dependent protein kinase Cdk1/Cdc2)
- fta6 (protein Fta6)
- mek1 (meiosis-specific serine/threonine protein kinase)
- rad21 (mitotic cohesin complex non-SMC subunit Rad21)
- bub1 (protein kinase Bub1)
- nuf2 (protein Nuf2)
- mis15 (kinetochore protein Mis15)
- dad1 (DASH complex subunit Dad1)
- spc25 (Ndc80 complex subunit Spc25)
- fta3 (CENP-H-like protein Fta3)
- mis18 (kinetochore protein Mis18)
- cbp1 (ARS-binding protein Cbp1)
- alp14 (microtubule polymerase alp14)
- nbl1 (borealin N terminal domain-containing protein)
- hrp1 (CENP-A chaperone, CHD family Hrp1)
- dad2 (DASH complex subunit Dad2)
- mis19 (protein Mis19)
- alp7 (kinetochore-associated protein Alp7)
- pmt3 (small ubiquitin-like modifier pmt3)
- nse4
- dis1 (TOG/XMAP215 microtubule plus end tracking polymerase Dis1)
- mis14 (MIS12/MIND complex Mis14/Nsl1)
- fta2 (CENP-P family protein Fta2)
- sim4 (kinetochore protein sim4)
- par1 (serine/threonine protein phosphatase PP2A regulatory subunit B-56 Par1)
- dad4 (DASH complex subunit Dad4)
- rad51 (RecA family recombinase RAD51)
- ark1 (aurora kinase)
- cbh1 (CENP-B protein 1)
- chp1 (heterochromatin (HP1) family chromodomain protein Chp1)
- ask1 (DASH complex subunit Ask1)
- rad9 (checkpoint clamp complex protein Rad9)
- mad3 (mitotic spindle checkpoint protein Mad3)
- spc24 (protein Spc24)
- cnp20 (centromere receptor protein cnp20)
- dam1 (DASH complex subunit Dam1)
- csm1 (microtubule-site clamp monopolin complex subunit Csm1/Pcs1)
- mde4 (microtubule-site clamp monopolin complex subunit Mde4)
- fta4 (protein Fta4)

GO term: condensed chromosome
A highly compacted molecule of DNA and associated proteins resulting in a cytologically distinct structure.
Identifier: GO:0000793
Parent terms: is a chromosome
Child terms with annotated genes: condensed chromosome, centromeric region (86); condensed nuclear chromosome (17); Smc5-Smc6 complex (8)
